nitrofurantoin
Homo sapiens, DSigDB

Evidence: ChEMBL activity

Targets (5):
- CYP2D6 (cytochrome P450 family 2 subfamily D member 6 (gene/pseudogene))
- CYP3A4 (cytochrome P450 family 3 subfamily A member 4)
- CYP2C19 (cytochrome P450 family 2 subfamily C member 19)
- CYP1A2 (cytochrome P450 family 1 subfamily A member 2)
- CYP2C9 (cytochrome P450 family 2 subfamily C member 9)
